Organism: Homo sapiens
Source: Harmonizome dataset COMPARTMENTS Text-mining Protein Localization Evidence Scores
Set type: cellular component
Association: protein-cellular component associations from automated text-mining of biomedical literature
Measurement: association by text-mining

Genes (164):
IGF1, HSD3B1, INS, GHRH, POMC, ARMC9, CYP2B6, AMFR, ACP3, CHST6, PRL, SMC5, ALB, DNAH8, CMAS, DECR1, CAT, EPHX1, SMCP, PYGB, PYGL, PYGM, IGF2, ALPG, ALPP,
ALPL, SELENOS, FBXW10B, FRY, G6PC1, CSH1, HSD17B3, NSMCE2, POR, CYB5A, CSH2, HMGCR, TRH, STX17, G6PD, GNRH1, PPFIA4, TMCC1, SLC35G1, SMC6, UGT1A7, UGT1A10, UGT1A4, UGT1A5, UGT1A8,
PPFIA2, UGT1A9, GCG, CYP17A1, SST, CSTB, SMC2, CYP21A2, UGT1A1, CYP20A1, GOT1, APOB, PLPPR4, FGF1, MTTP, GOT2, TAF2, FTL, GGT1, FTH1, FBXW10, CALB1, MARCHF7, GJB1, NT5E,
UGT1A3, C3orf18, PTGR1, DAGLA, ESR1, TH, SMC3, GSTA3, GSTA4, GSTA2, GSTA1, AFP, MX1, DPAGT1, EPHX2, ACSS3, ENTPD5, TYR, CABP5, CYP11B2, DGKB, CABP4, CABP2, CKAP4, TTR,
TXNDC12, MYO5A, SEC23B, CYP2E1, CYP11A1, BCHE, SLCO4C1, LCMT2, ACOX1, CALR, VAMP5, JPH3, AR, MGAM, YRDC, TRPC6, H6PD, TMBIM4, OSBPL3, NGF, ACHE, TDO2, HSP90AA1, CHURC1, HOOK3,
AFG2A, HPX, RTN2, GUSB, DHRS4, REEP1, GH1, UGP2, ACSS1, SERPINB8, RRAS, PLCB3, ZFPM1, RDH5, TF, CRAT, BCAP31, COASY, PPIG, LMAN1, GGT2P, CANX, STX5, ATP2A2, GOT1L1,
HSD17B6, MARCHF6, RAB1A, MYF6, INSR, CUTA, GPX5, TRIM10, GPI, ST3GAL4, GPX4, CYP1A1, RRAS2, TRIM26

Set: smooth endoplasmic reticulum
The smooth endoplasmic reticulum (smooth ER or SER) has no ribosomes attached to it. The smooth ER is the recipient of the proteins synthesized in the rough ER. Those proteins to be exported are passed to the Golgi complex, the resident proteins are returned to the rough ER and the lysosomal proteins after phosphorylation of their mannose residues are passed to the lysosomes. Glycosylation of the glycoproteins also continues. The smooth ER is the site of synthesis of lipids, including the phospholipids. The membranes of the smooth ER also contain enzymes that catalyze a series of reactions to detoxify both lipid-soluble drugs and harmful products of metabolism. Large quantities of certain compounds such as phenobarbital cause an increase in the amount of the smooth ER. (Gene Ontology, GO_0005790)
